Disease: Ehlers-Danlos syndrome spondylodysplastic type 2
Species: Caenorhabditis elegans
Database: Alliance of Genome Resources disease annotations
Description: An Ehlers-Danlos syndrome that is characterized by aged appearance, developmental delay, short stature, craniofacial disproportion, generalized osteopenia, defective wound healing, hypermobile joints, hypotonic muscles, and loose but elastic skin and has material basis in compound heterozygous mutation in the B3GALT6 gene.
Identifier: DOID:0050802
Synonyms: EDSP2; EDSSPD2; Ehlers-Danlos syndrome, progeroid type, 2
Parent terms: is a autosomal recessive disease; is a Ehlers-Danlos syndrome
Evidence codes: IEA electronic annotation

Associated genes (1):
- sqv-2 (Beta-1,3-galactosyltransferase sqv-2): implicated via orthology, IEA based on B3GALT6 (Hsa)
